Cell type: Proangiogenic cell, Umbilical cord blood
Species: Mus musculus
Database: CellMarker 2.0
Papers: Cell-Surface MMP-9 Protein Is a Novel Functional Marker to Identify and Separate Proangiogenic Cells from Early Endothelial Progenitor Cells Derived from CD133(+) Cells. Stem cells (Dayton, Ohio) 2016 (PMID 26824798)
Tissue: Umbilical cord blood
Condition: normal

Marker genes (1):
- Mmp9 (matrix metallopeptidase 9): experiment (PMID 26824798)
